# oxphos

Organism: Homo sapiens
Source: Harmonizome dataset GeneRIF Biological Term Annotations
Set type: biological term
Association: gene-biological term associations from literature-supported statements describing functions of genes
Measurement: association by literature curation

Genes (18):
- NDUFAF5 (NADH:ubiquinone oxidoreductase complex assembly factor 5)
- TWNK (twinkle mtDNA helicase)
- SLIRP (SRA stem-loop interacting RNA binding protein)
- C1QBP (complement C1q binding protein)
- NDUFA1 (NADH:ubiquinone oxidoreductase subunit A1)
- NDUFV1 (NADH:ubiquinone oxidoreductase core subunit V1)
- NR3C1 (nuclear receptor subfamily 3 group C member 1)
- PARP1 (poly(ADP-ribose) polymerase 1)
- MFN2 (mitofusin 2)
- ERBB2 (erb-b2 receptor tyrosine kinase 2)
- PPARGC1A (PPARG coactivator 1 alpha)
- MPV17 (mitochondrial inner membrane protein MPV17)
- IGF2BP2 (insulin like growth factor 2 mRNA binding protein 2)
- YBX1 (Y-box binding protein 1)
- MRPL44 (mitochondrial ribosomal protein L44)
- UCP2 (uncoupling protein 2)
- SUGCT (succinyl-CoA:glutarate-CoA transferase)
- PRKACA (protein kinase cAMP-activated catalytic subunit alpha)
